Compounds and their targets, DrugCentral
Organism: Escherichia coli (strain K12)

ceforanide: Bacterial penicillin-binding protein (mrcA|mrcB|dacC|mrdA|ftsI|dacA|dacB; inhibitor; mechanism of action; enzyme)
cefotaxime: Penicillin-binding protein 1A (mrcA; inhibitor; mechanism of action; pIC50 6.512; enzyme)
cefotaxime: Penicillin-binding protein 1B (mrcB; inhibitor; mechanism of action; pIC50 5.659; enzyme)
cefotaxime: Penicillin-binding protein 2 (mrdA; inhibitor; mechanism of action; pIC50 4.617; enzyme)
cefotaxime: Peptidoglycan synthase FtsI (ftsI; inhibitor; mechanism of action; pIC50 6.244; enzyme)
cefotetan: Bacterial penicillin-binding protein (mrcA|mrcB|dacC|mrdA|ftsI|dacA|dacB; inhibitor; mechanism of action; enzyme)
cefotiam: Bacterial penicillin-binding protein (mrcA|mrcB|dacC|mrdA|ftsI|dacA|dacB; inhibitor; mechanism of action; enzyme)
cefoxitin: Bacterial penicillin-binding protein (mrcA|mrcB|dacC|mrdA|ftsI|dacA|dacB; inhibitor; mechanism of action; enzyme)
cefpiramide: Bacterial penicillin-binding protein (mrcA|mrcB|dacC|mrdA|ftsI|dacA|dacB; inhibitor; mechanism of action; enzyme)
cefradine: Bacterial penicillin-binding protein (mrcA|mrcB|dacC|mrdA|ftsI|dacA|dacB; inhibitor; mechanism of action; enzyme)
cefsulodin: Penicillin-binding protein 1A (mrcA; pIC50 6.522; enzyme)
cefsulodin: Penicillin-binding protein 1B (mrcB; pIC50 5.328; enzyme)
ceftaroline fosamil: Bacterial penicillin-binding protein (mrcA|mrcB|dacC|mrdA|ftsI|dacA|dacB; inhibitor; mechanism of action; enzyme)
ceftazidime: Penicillin-binding protein 1A (mrcA; inhibitor; mechanism of action; pIC50 6.534; enzyme)
ceftazidime: Penicillin-binding protein 1B (mrcB; inhibitor; mechanism of action; pIC50 4.96; enzyme)
ceftazidime: Peptidoglycan synthase FtsI (ftsI; inhibitor; mechanism of action; pIC50 6.261; enzyme)
ceftibuten: Bacterial penicillin-binding protein (mrcA|mrcB|dacC|mrdA|ftsI|dacA|dacB; inhibitor; mechanism of action; enzyme)
ceftizoxime: Bacterial penicillin-binding protein (mrcA|mrcB|dacC|mrdA|ftsI|dacA|dacB; inhibitor; mechanism of action; enzyme)
ceftriaxone: Penicillin-binding protein 1A (mrcA; inhibitor; mechanism of action; pIC50 6.513; enzyme)
ceftriaxone: Penicillin-binding protein 1B (mrcB; inhibitor; mechanism of action; pIC50 5.744; enzyme)
ceftriaxone: Penicillin-binding protein 2 (mrdA; inhibitor; mechanism of action; pIC50 6.213; enzyme)
ceftriaxone: Peptidoglycan synthase FtsI (ftsI; inhibitor; mechanism of action; pIC50 6.142; enzyme)
cefuroxime: Bacterial penicillin-binding protein (mrcA|mrcB|dacC|mrdA|ftsI|dacA|dacB; inhibitor; mechanism of action; enzyme)
cefuroxime axetil: Bacterial penicillin-binding protein (mrcA|mrcB|dacC|mrdA|ftsI|dacA|dacB; inhibitor; mechanism of action; enzyme)
cinoxacin: DNA gyrase (gyrA|gyrB; inhibitor; mechanism of action; enzyme)
ciprofloxacin: DNA gyrase subunit A (gyrA; inhibitor; mechanism of action; pIC50 5.75; enzyme)
ciprofloxacin: DNA topoisomerase 4 subunit A (parC; pIC50 5.602; enzyme)
ciprofloxacin: Multidrug resistance protein mdtK (mdtK; pKd 4.04; unclassified)
clavulanic acid: Beta-lactamase (ampC; pIC50 7.82; enzyme)
clotrimazole: Beta-lactamase (ampC; pIC50 4.7; enzyme)
cyclacillin: Bacterial penicillin-binding protein (mrcA|mrcB|dacC|mrdA|ftsI|dacA|dacB; inhibitor; mechanism of action; enzyme)
delavirdine: Beta-lactamase (ampC; pIC50 4.05; enzyme)
demeclocycline: 30S ribosomal protein S4 (rpsD; ribosomal protein)
demeclocycline: 30S ribosomal protein S9 (rpsI; ribosomal protein)
doripenem: Bacterial penicillin-binding protein (mrcA|mrcB|dacC|mrdA|ftsI|dacA|dacB; inhibitor; mechanism of action; enzyme)
econazole: Beta-lactamase (ampC; pIC50 4.6; enzyme)
ertapenem: D-alanyl-D-alanine carboxypeptidase DacB (dacB; inhibitor; mechanism of action; enzyme)
ertapenem: Penicillin-binding protein 1A (mrcA; inhibitor; mechanism of action; enzyme)
ertapenem: Penicillin-binding protein 1B (mrcB; inhibitor; mechanism of action; enzyme)
fleroxacin: DNA gyrase subunit A (gyrA; pIC50 4.79; enzyme)
